Disease: Neu-Laxova syndrome 2
Species: Xenopus laevis
Database: Alliance of Genome Resources disease annotations
Description: A serine deficiency that is characterized by multiple fatal malformations including ichthyosis, microcephaly, central nervous system abnormalities, limb deformities, intrauterine growth restriction, proptosis, anasarca, and micrognathia, and has material basis in autosomal recessive inheritance of mutation in the PSAT1 gene on chromosome 9q21.1, causing issues producing the amino acid serine.
Identifier: DOID:0080075
Parent terms: is a serine deficiency; is a Multiple Abnormalities
Evidence codes: IEA electronic annotation

Associated genes (2):
- psat1.S (phosphoserine aminotransferase 1 S homeolog): implicated via orthology, IEA based on PSAT1 (Hsa)
- psat1.L (phosphoserine aminotransferase 1 L homeolog): implicated via orthology, IEA based on PSAT1 (Hsa)
